Organism: Bos taurus
Source: Gene Ontology annotations
Aspect: biological process
Evidence codes: IBA biological aspect of ancestor

Genes annotated directly: involved in, IBA (4):
NOC4L, ABT1, TBL3, FCF1

GO term: endonucleolytic cleavage to generate mature 5'-end of SSU-rRNA from (SSU-rRNA, 5.8S rRNA, LSU-rRNA)
Endonucleolytic cleavage between the 5'-External Transcribed Spacer (5'-ETS) and the 5' end of the SSU-rRNA of a tricistronic rRNA transcript that contains the Small Subunit (SSU) rRNA, the 5.8S rRNA, and the Large Subunit (LSU) rRNA in that order from 5' to 3' along the primary transcript, to produce the mature end of the SSU-rRNA.
Identifier: GO:0000472
Parent terms: is a endonucleolytic cleavage of tricistronic rRNA transcript (SSU-rRNA, 5.8S rRNA, LSU-rRNA); is a rRNA 5'-end processing; part of maturation of SSU-rRNA from tricistronic rRNA transcript (SSU-rRNA, 5.8S rRNA, LSU-rRNA)
